Organism: Homo sapiens
Source: MSigDB 2026.2.Hs, Human Phenotype Ontology

Members (21):
- AK2 (adenylate kinase 2)
- BCL11B (BCL11 transcription factor B)
- COPG1 (coat protein complex I subunit gamma 1)
- DCLRE1C (DNA cross-link repair 1C)
- FOXN1 (forkhead box N1)
- IKZF2 (IKAROS family zinc finger 2)
- IL2RG (interleukin 2 receptor subunit gamma)
- IRF1 (interferon regulatory factor 1)
- IRF4 (interferon regulatory factor 4)
- ITPR3 (inositol 1,4,5-trisphosphate receptor type 3)
- MAN2B2 (mannosidase alpha class 2B member 2)
- NHEJ1 (non-homologous end joining factor 1)
- PIK3R1 (phosphoinositide-3-kinase regulatory subunit 1)
- POLD1 (DNA polymerase delta 1, catalytic subunit)
- POLD3 (DNA polymerase delta 3, accessory subunit)
- PTCRA (pre T cell antigen receptor alpha)
- RAG1 (recombination activating 1)
- RAG2 (recombination activating 2)
- SASH3 (SAM and SH3 domain containing 3)
- SMARCAL1 (SNF2 related chromatin remodeling annealing helicase 1)
- SYK (spleen associated tyrosine kinase)

Set: HP_ABNORMAL_NAIVE_T_CELL_PROPORTION
Abnormal naive T cell proportion. Any abnormality in the proportion of naive T cells relative to the total number of T cells. [PMID:12133935]
Exact source: HP:0031396
